Organism: Homo sapiens
Source: Enrichr library MAGMA Drugs and Diseases
Set type: genes mapped to variants associated with a trait
Resource: https://github.com/nybell/drugsets/tree/main/DATA/GENESETS

Genes (13):
AR, CHRNA10, GRIN3A, G6PD, SCN10A, SLC6A3, TYR, ATP1A1, CYP3A4, CYB5R3, USP1, HTR3A, NFE2L2

Gene set: Local Anesthetic
